GO term: attachment of meiotic spindle microtubules to kinetochore
Species: Candida albicans SC5314
Database: Gene Ontology annotations
Description: The cellular process in which spindle microtubules become physically associated with the proteins making up the kinetochore complex in meiosis.
Identifier: GO:0051316
Synonyms: attachment of spindle microtubules to meiotic chromosome
Parent terms: is a attachment of spindle microtubules to kinetochore; is a meiotic cell cycle process; part of meiotic metaphase chromosome alignment
Child terms with annotated genes: spindle attachment to meiosis I kinetochore (2); attachment of meiotic spindle microtubules to meiosis II kinetochore (1)
Aspect: biological process
Evidence codes: IEA electronic annotation

Genes annotated directly (1):
- IPL1 (aurora kinase): acts upstream of or within, IEA

Further genes annotated to more specific terms (3):
PDS5 CAALFM_CR02680WA CDC5
